# autosomal dominant distal hereditary motor neuronopathy 5

Organism: Mus musculus
Source: Alliance of Genome Resources disease annotations
Evidence codes: IEA electronic annotation

An autosomal dominant distal hereditary motor neuronopathy that is characterized by onset of distal muscle weakness and atrophy predominantly affecting the upper limbs in the first few decades of life and that has material basis in heterozygous mutation in the GARS gene on chromosome 7p14.

Associated genes (1):
- Gars1 (glycyl-tRNA synthetase 1): implicated via orthology, IEA based on GARS1 (Hsa)

Identifier: DOID:0111203
Synonyms: DHMN5; DHMN5A; DHMN-V; DHMN VA; distal hereditary motor neuronopathy, Harding type VA; distal hereditary motor neuronopathy type 5
Parent terms: is a autosomal dominant distal hereditary motor neuronopathy
